# GO0031103 axon regeneration

Organism: Rattus norvegicus
Source: miEAA, miRWalk GO mature

microRNAs (6):
rno-miR-31a-5p, rno-miR-15b-5p, rno-miR-16-5p, rno-miR-27b-3p, rno-miR-1-3p, rno-miR-27a-3p
